Transcription factor: ZNF709 (zinc finger protein 709)
Species: Homo sapiens
Database: ChEA3 tissue library, heart
Content: genes co-expressed with the factor in samples of this tissue

Co-expressed genes (300):
ZNF184, BARD1, GAS2L3, SLF1, CRNKL1, SACK1B, FANCL, SPATA7, MANEA, CSRNP3, ETAA1, ZNF627, USP1, ZNF14, PLAG1, KBTBD7, ARL5B, PIBF1, HLTF, ZNF180, SMAD5, TRIM23, ZNF572, DEPDC1, SWT1,
HYLS1, MIS18BP1, ZMYM1, KIAA1586, ZNF644, ZNF354B, FIGNL1, CEP57, RLIG1, WDR76, N4BP2, RLF, PDIK1L, RAD54B, SIKE1, SP4, PRMT9, TOP2B, ESCO2, DESI2, LRRC40, MYNN, C1orf74, SYDE2, IKZF2,
MMP16, MB21D2, ZNF678, ASPM, GPATCH2, FOLH1, LZIC, SAMTOR, RAP2A, ELMOD2, KIAA1143, PYGO1, TBC1D31, AASDH, MAPK8, RADX, KIF14, ARL6, ZFP37, ZNF887P, EEIG2, RP11-255H23.2, KIF20B, RANBP17, DSN1,
GPRIN3, ZBTB41, MIB1, NEDD1, ANLN, PANK3, WDR5B, ZNF214, CCNE2, DEK, GPRASP3, LIN54, GPSM2, MATCAP2, SFR1, TMTC3, NUDT21, CEP70, PKN2, GYPA, EEF1AKMT2, CENPK, TTK, MTMR8, FAM111B,
MZT1, ZFP82, SHLD3, RSBN1, ZNF454, GPBP1, DCLRE1A, DPY19L1P2, ZNF107, MIER3, IFT88, PALS1, ZNF501, MPHOSPH9, ZNF823, ZNF367, ZNF12, ZBTB10, ZNF681, ZNF614, ZNF254, ZNF518B, PTBP2, NUP35, ING3,
THAP9, TXNDC16, PABPC4L, CCDC102B, HFM1, TCEAL7, ZBTB6, ITGB3BP, LTN1, PHOSPHO2, TBL1XR1, CENPQ, CEP192, STAG1, ETNK1, TRPC6, ZC2HC1A, TRIM36, ZFAND1, PRTFDC1, FANCB, SACK1A, ERBB4, CDK6, BAG4,
LIN7A, CEP162, GTF2B, LIN9, ZNF420, RBL1, TTC32, GPM6B, AGL, RALGPS2, MED7, ZSCAN12, KLHL23, KLHL13, CDK1, DCK, CCDC15, VPS35, PBK, CNOT11, NLGN1, FEM1B, KLF12, KLHL11, ERI2,
RNF138, ZNF138, CENPE, IL17RD, KLHL9, CDS1, C4orf46, MLH3, CCDC138, TAF9B, LCORL, LRP6, PAPOLG, APPBP2, RPP30, ZNF443, ALG6, VMA21, ELF2, ZNF230, GMFB, EFCAB13, FAM76B, TGDS, SLC22A16,
ZFX, ZBED8L, ZNF98, NUP58, WDR35, PEX2, MAP10, OSBPL8, GSTCD, SMARCAD1, ZNF836, TMSB15A, ITCH, SAXO6, FBXO33, H2BC14, NUF2, BORA, CMTR2, ZNF599, ACTR8, BBS10, ZNF610, ESCO1, SUZ12,
KIF18A, PRLR, REST, TOPBP1, CENPC, FAM135A, TFAM, ZNF77, QSER1, ZFP14, CNTLN, TOP2A, ATF2, JMJD1C, THAP2, ABHD17B, CEP55, ARL13B, LRRCC1, APAF1, ATG4C, LNPK, UBA6, RAB33B, TMEM74,
BUB1, UBTD2, RAD18, NUP62CL, EIF3E, CFAP418, ZKSCAN4, SLITRK6, ASTE1, PDS5B, ZNF850, PWWP2A, IL1RAPL1, PCDH20, CXADR, MAN1A2, BTBD8, TAF5, ZNF654, ZNF594, MTPAP, SLC30A6, RCBTB1, YOD1, POLR2B,
SEPTIN10, FASTKD3, H1-3, GNAI1, EFCAB7, KCTD3, TRIM59, MRPL42, GAS2, PMS1, CYP39A1, GAB1, POPDC1, TBC1D32, ARMCX5, ZNF487, RP11-705C15.2, ZNF624, POLE2, LMBR1, SEPSECS, ZNF776, ZNF33B, TET1, INTS2
